Organism: Rattus norvegicus
Source: miEAA, miRBase Family precursor

microRNAs (2):
- rno-mir-26a
- rno-mir-26b

microRNA set: mir-26
